Disease: hereditary spastic paraplegia 79A
Species: Caenorhabditis elegans
Database: Alliance of Genome Resources disease annotations
Description: A hereditary spastic paraplegia characterized by slowly progressive cerebellar or sensory ataxia and spasticity of the lower limbs that has material basis in heterozygous mutation in the UCHL1 gene on chromosome 4p13.
Identifier: DOID:0070455
Synonyms: autosomal dominant spastic paraplegia 79A; autosomal dominant spastic paraplegia 79A, with ataxia; SPG79A
Parent terms: is a autosomal dominant disease; is a hereditary spastic paraplegia
Evidence codes: IEA electronic annotation

Associated genes (3):
- ubh-1 (Ubiquitin carboxyl-terminal hydrolase): implicated via orthology, IEA based on UCHL1 (Hsa)
- ubh-2 (Ubiquitin carboxyl-terminal hydrolase): implicated via orthology, IEA based on UCHL1 (Hsa)
- ubh-3 (Ubiquitin carboxyl-terminal hydrolase): implicated via orthology, IEA based on UCHL1 (Hsa)
